Compound: DIFLUOROBENZTROPINE
Species: Homo sapiens
Database: DSigDB
Evidence: Therapeutic Target Database

Inhibitor (4):
CHRM1, SLC6A2, SLC6A3, SLC6A4
